Disease: Familial Idiopathic Pulmonary Fibrosis
Species: Homo sapiens
Database: DisGeNET, curated associations
UMLS: C4721952
Class: Disease or Syndrome

Associated genes (20):
- PARN (poly(A)-specific ribonuclease): score 0.31; CTD; 1 papers
- SFTPC (surfactant protein C): score 0.31; CTD; 0 papers
- DSP (desmoplakin): score 0.30; CTD; 1 papers
- ESR1 (estrogen receptor 1): score 0.30; CTD; 1 papers
- GPER1 (G protein-coupled estrogen receptor 1): score 0.30; CTD; 1 papers
- HIF1A (hypoxia inducible factor 1 subunit alpha): score 0.30; CTD; 1 papers
- MMP3 (matrix metallopeptidase 3): score 0.30; CTD; 1 papers
- PLAU (plasminogen activator, urokinase): score 0.30; CTD; 1 papers
- STAT3 (signal transducer and activator of transcription 3): score 0.30; CTD; 1 papers
- TERC (telomerase RNA component): score 0.30; CTD; 3 papers
- TERT (telomerase reverse transcriptase): score 0.30; CTD; 5 papers
- WNT5A (Wnt family member 5A): score 0.30; CTD; 1 papers
- FAM13A (family with sequence similarity 13 member A): score 0.30; CTD; 1 papers
- ATP11A (ATPase phospholipid transporting 11A): score 0.30; CTD; 1 papers
- RTEL1 (regulator of telomere elongation helicase 1): score 0.30; CTD; 1 papers
- STN1 (STN1 subunit of CST complex): score 0.30; CTD; 1 papers
- DPP9 (dipeptidyl peptidase 9): score 0.30; CTD; 1 papers
- SFTPA1 (surfactant protein A1): score 0.30; GENOMICS_ENGLAND; 1 papers
- MUC5B (mucin 5B, oligomeric mucus/gel-forming): score 0.30; CTD; 1 papers
- SFTPA2 (surfactant protein A2): score 0.30; CTD; 0 papers
